Organism: Homo sapiens
Source: Enrichr library DisGeNET
Set type: genes associated with a disease
Resource: https://www.disgenet.org

Genes (42):
PADI4 SLC22A3 ESR1 LEFTY1 INTS13 HTC2 SPRY2 SNRPN KRT7 POU5F1 PTPN13 CGB5 NKX2-5 MOK HMGA2 AFP TP63 TP53 KPNA2 CGB3 SSRP1 MMP7 BMP2 MIR371A EGFR
EOMES MCL1 MIR122 IGHV1-12 GPC3 MUC1 STK11 CGB8 SOX2 SOX17 GATA6 STK10 FGFR3 RUNX3 NANOG CGA SRY

Set: Yolk Sac Tumor
